GO term: Wnt signalosome
Species: Homo sapiens
Database: Gene Ontology annotations
Description: A multiprotein protein complex containing membrane-localized Wnt receptors and cytosolic protein complexes, which is capable of transmitting the Wnt signal. Contains at least a Wnt protein, LRP5 or LRP6, a member of the Frizzled (Fz) family, Axin and and a Dishevelled (DVL) protein.
Identifier: GO:1990909
Synonyms: LRP5/6 signalosome; Wnt signalosome complex; Wnt-LRP5/6 signalosome
Parent terms: is a protein-containing complex
Aspect: cellular component
Evidence codes: IBA biological aspect of ancestor; IC inferred by curator; IDA direct assay; IEA electronic annotation; NAS non-traceable author statement; TAS traceable author statement

Genes annotated directly (10):
- WNT3 (Wnt family member 3): part of, IC PMID:10557084; NAS PMID:24115276
- WNT2 (Wnt family member 2): part of, IC PMID:10557084
- ADGRA2 (adhesion G protein-coupled receptor A2): part of, IDA PMID:30026314; IBA; IEA
- LRP5 (LDL receptor related protein 5): part of, NAS PMID:24115276
- LRP6 (LDL receptor related protein 6): part of, IDA PMID:22899650; NAS PMID:24115276
- LRRK2 (leucine rich repeat kinase 2): part of, IDA PMID:22899650; NAS PMID:24115276; IEA
- FZD1 (frizzled class receptor 1): part of, IC PMID:10557084
- CTNNB1 (catenin beta 1): part of, NAS PMID:24115276; IEA
- GSK3B (glycogen synthase kinase 3 beta): part of, TAS PMID:24115276; IEA
- APC (APC regulator of Wnt signaling pathway): part of, NAS PMID:24115276

Genes annotated directly: part of, IEA (4):
- AXIN1 (axin 1)
- DVL1 (dishevelled segment polarity protein 1)
- DVL3 (dishevelled segment polarity protein 3)
- RECK (reversion inducing cysteine rich protein with kazal motifs)
